GO0043985 histone h4 r3 methylation
Homo sapiens, miEAA, miRWalk GO mature

microRNAs (12):
hsa-miR-421, hsa-miR-378a-5p, hsa-miR-193b-3p, hsa-miR-320a-3p, hsa-miR-19a-3p, hsa-miR-96-5p, hsa-miR-877-3p, hsa-miR-346, hsa-miR-30a-5p, hsa-miR-25-3p, hsa-miR-92b-3p, hsa-miR-32-5p
